PD048122
Homo sapiens, Probes & Drugs

Targets (4):
- GPR35 (G protein-coupled receptor 35): agonist; biochemical pActivity 7.41
- LPAR3 (lysophosphatidic acid receptor 3): agonist; biochemical pActivity 8.0
- LPAR2 (lysophosphatidic acid receptor 2): agonist; biochemical pActivity 8.0
- LPAR1 (lysophosphatidic acid receptor 1): agonist; biochemical pActivity 6.7
